Disease: ovarian cancer
Species: Mus musculus
Database: Rat Genome Database disease ontology annotations
Description: A female reproductive organ cancer that is located in the ovary.
Identifier: DOID:2394
Synonyms: cancer of ovary; malignant ovarian tumor; malignant tumour of ovary; ovarian cancers; ovary cancer; ovary cancers
Parent terms: is a female reproductive organ cancer; is a endocrine gland cancer; is a Ovarian Neoplasms
Child terms with annotated genes: ovary epithelial cancer (11080); ovarian germ cell cancer (5); granulosa cell tumor (28); dysgerminoma (7); hereditary breast ovarian cancer syndrome (180)
Further genes annotated only to more specific terms: 10352
Evidence codes: IAGP association of genotype and phenotype; IEP expression pattern; IMP mutant phenotype; ISO sequence orthology

Genes annotated directly (292):
- Notch1: ISO from ClinVar PMID:15472075
- Msh2: ISO from ClinVar PMID:12115503; ISO from ClinVar PMID:12376507
- Sdhb (succinate dehydrogenase complex, subunit B, iron sulfur (Ip)): ISO from ClinVar PMID:23780556
- Trp53: ISO from ClinVar PMID:10435620; ISO from ClinVar PMID:11793474
- Met: ISO from ClinVar PMID:25741868; ISO PMID:8077049
- Axin2: ISO from ClinVar PMID:25741868
- Klk4: severity, ISO PMID:15262123
- Mxi1: ISO from ClinVar PMID:25741868
- Ripk1: ISO from ClinVar PMID:25741868
- Ank: ISO from ClinVar PMID:25741868
- Tfrc: ISO PMID:3493065
- Chek2: ISO from ClinVar PMID:10617473; ISO from ClinVar PMID:17145815
- Recql4: ISO from ClinVar PMID:15221963
- Washc5 (WASH complex subunit 5): ISO from ClinVar PMID:25741868
- Cyp19a1: ISO PMID:18497059
- Fancc (Fanconi anemia, complementation group C): ISO from ClinVar PMID:23028338
- Map3k7: ISO from ClinVar PMID:28492532
- Serpinc1: ISO PMID:22818854
- Dpyd (dihydropyrimidine dehydrogenase): ISO from ClinVar PMID:10071185
- Bcar1: ISO from ClinVar PMID:25741868
- Ift54: ISO from ClinVar PMID:28492532
- Tymp: disease progression, ISO PMID:15262124; ISO PMID:15628771
- Tcof1: ISO from ClinVar PMID:25741868
- Cox20: ISO from ClinVar PMID:28492532
- Itga8 (integrin alpha 8): ISO PMID:17303177
- Klk6: ISO PMID:17303231
- Dysf: ISO from ClinVar PMID:25741868
- Comt (catechol-O-methyltransferase): ISO PMID:15010821 | susceptibility, ISO PMID:12036914
- Mlh1: ISO from ClinVar PMID:22216297; ISO from ClinVar PMID:23047549
- Pebp1: ISO PMID:18652693
- Mutyh: ISO from ClinVar PMID:15236166
- Id3 (inhibitor of DNA binding 3): ISO from ClinVar PMID:25741868
- Cd59b: ISO PMID:15726105; ISO PMID:19254481
- Myo6: disease progression, ISO PMID:15146066
- Cd274: IMP PMID:23340297 | treatment, IMP PMID:28424330
- Brca1: ISO from ClinVar PMID:10227398; ISO PMID:17384678; ISO from ClinVar PMID:32467295; 1 more | susceptibility, ISO PMID:18256760
- Trim33 (tripartite motif-containing 33): ISO from ClinVar PMID:25741868
- Ang: ISO PMID:9166545
- Nemf: ISO from ClinVar PMID:25741868
- Pms1: ISO from ClinVar PMID:25741868
- Pms2 (PMS1 homolog2, mismatch repair system component): ISO from ClinVar PMID:10479499; ISO from ClinVar PMID:24728327 | disease progression, ISO PMID:18723338
- Hadhb: ISO from ClinVar PMID:25741868
- Plk2: ISO from ClinVar PMID:25741868
- Vhl: ISO from ClinVar PMID:17024664
- Pgm2: ISO from ClinVar PMID:25741868
- Ccm2: ISO from ClinVar PMID:25741868
- Melk: ISO from ClinVar PMID:25741868
- Mmp1a: ISO PMID:10485461
- Fhit: ISO from ClinVar PMID:25741868
- Wrn: ISO from ClinVar PMID:15609317
- Ercc3 (excision repair cross-complementing rodent repair deficiency, complementation group 3): ISO from ClinVar PMID:25741868
- Ube2i: ISO PMID:15735760
- Rad51: ISO from ClinVar PMID:25741868 | resistance, ISO PMID:17301259
- Tnf: disease progression, ISO PMID:19825522
- Ghrh: ISO PMID:10022420; ISO PMID:11163834; ISO PMID:11710593
- Cdh13: ISO PMID:10493953
- Ret: ISO from ClinVar PMID:25741868
- Rb1: ISO from ClinVar PMID:24728327
- Pex1: ISO from ClinVar PMID:25741868
- Hdac3: ISO PMID:17387270
- Nf1: ISO from ClinVar PMID:25741868
- Apex1: ISO PMID:17974506; ISO PMID:19787261
- F7: ISO PMID:19904262
- Xrcc4 (X-ray repair complementing 4): ISO from ClinVar PMID:28492532
- Col7a1: ISO from ClinVar PMID:25741868
- Aurka: susceptibility, ISO PMID:15466974
- Pecam1: severity, ISO PMID:25502723
- Ctnna2: ISO from ClinVar PMID:25741868
- Sav1: ISO from ClinVar PMID:25741868
- Smad2: ISO PMID:10969799
- Cd82: disease progression, IEP PMID:12079303
- Med28: ISO from ClinVar PMID:25741868
- Bard1: ISO PMID:16152612; ISO from ClinVar PMID:25741868
- Gstp1 (glutathione S-transferase, pi 1): treatment, ISO PMID:19786980
- Msr1: ISO from ClinVar PMID:25741868
- Pdha1: ISO from ClinVar PMID:25741868
- Ppm1d: ISO from ClinVar PMID:25741868
- Mir488: disease progression, ISO PMID:32271408
- Ank2: ISO from ClinVar PMID:25741868
- Fancd2: ISO from ClinVar PMID:25741868
- Aars2 (alanyl-tRNA synthetase 2, mitochondrial): ISO from ClinVar PMID:25741868
- Hnf1a: ISO from ClinVar PMID:25741868
- Il10: ISO PMID:9166545
- Fancf: ISO from ClinVar PMID:25741868
- Icam1: ISO PMID:7686390
- Tbx3: ISO PMID:17031801
- Wdr36: ISO from ClinVar PMID:25741868
- Wif1: ISO from ClinVar PMID:25741868
- Nrg1: treatment, ISO PMID:27998236
- Slc6a8: ISO from ClinVar PMID:15154114
- Ccng1 (cyclin G1): ISO from ClinVar PMID:25741868 | disease progression, ISO PMID:22056875; ISO PMID:32271408; ISO PMID:33760168
- Apob: severity, ISO PMID:9023386
- Msh6: ISO from ClinVar PMID:23621914
- Ext2: ISO from ClinVar PMID:25741868
- Tdg: ISO from ClinVar PMID:25741868
- Runx3: disease progression, ISO PMID:26175272
- Smad4: ISO PMID:10451707; ISO PMID:16951150
- Mmp1b: ISO PMID:10485461
- Dicer1: ISO from ClinVar PMID:25741868
- Cast: ISO from ClinVar PMID:25741868
- Piga: ISO from ClinVar PMID:10087994
- Hnf1b: ISO from ClinVar PMID:25741868
- Mafg: ISO from ClinVar PMID:25741868
- Atm: ISO from ClinVar PMID:10397742; ISO from ClinVar PMID:11443540
- Slc49a4: ISO from ClinVar PMID:25741868
- Rassf1: disease progression, ISO PMID:16545186
- Ddr1: severity, ISO PMID:28743276
- Ugt1a1: ISO PMID:15254716; ISO PMID:19299905
- Mbl2: ISO PMID:25038892 | susceptibility, ISO PMID:25038892
- Htra2: ISO PMID:18241672
- Ptch2: ISO from ClinVar PMID:16199547
- Exo1: ISO from ClinVar PMID:28492532
- Palb2: ISO from ClinVar PMID:17200668
- Tert: ISO from ClinVar PMID:25741868
- Slc34a2: ISO from ClinVar PMID:25741868
- Aldh7a1 (aldehyde dehydrogenase family 7, member A1): ISO from ClinVar PMID:25741868
- Fanca: ISO PMID:15860134; ISO from ClinVar PMID:22950077; ISO from ClinVar PMID:25741868
- Calr: treatment, ISO PMID:26314964
- Ctnnb1: IAGP from MouseDO; ISO from OMIM; ISO from ClinVar PMID:11943721
- Pak4: ISO from ClinVar PMID:25741868
- Rint1: ISO from ClinVar PMID:25050558
- Pdgfra: ISO from ClinVar PMID:20169295
- Nasp: ISO from ClinVar; ISO PMID:20164540
- Thada: ISO from ClinVar PMID:25741868
- Elac2: ISO from ClinVar PMID:25741868
- Fgf1: disease progression, ISO PMID:14613644
- Cd9 (CD9 antigen): disease progression, ISO PMID:12079303
- Fancg: ISO from ClinVar PMID:25741868
- Ercc6: ISO from ClinVar PMID:25741868
- Prkn: ISO from OMIM; ISO from ClinVar PMID:10072423
- Gldc: ISO from ClinVar PMID:25741868
- Smarcal1: ISO from ClinVar PMID:25741868
- Ercc1: disease progression, ISO PMID:21216588
- Dctn1: ISO from ClinVar PMID:19506225
- Egfr: ISO from ClinVar PMID:25741868
- Lef1 (lymphoid enhancer binding factor 1): ISO PMID:14520463
- Phb1: ISO from ClinVar PMID:25741868
- Col3a1: ISO from ClinVar PMID:22001912
- Cplane1: ISO from ClinVar PMID:25741868
- Lyst: ISO from ClinVar PMID:28492532
- Ccn2: ISO PMID:19382180
- Apc: IAGP from MouseDO; ISO from ClinVar PMID:18199528
- Esr1 (estrogen receptor 1 (alpha)): ISO PMID:16891317
- Dmbt1: ISO from ClinVar PMID:25741868
- Nbn: ISO PMID:16424057; ISO from ClinVar PMID:25741868
- Msln: ISO PMID:17581599; ISO PMID:17785569
- Tnfrsf1a: disease progression, ISO PMID:19825522
- Tnfrsf1b: disease progression, ISO PMID:19825522
- Otof: ISO from ClinVar PMID:19250381
- Utrn: ISO from ClinVar; ISO PMID:17031801
- Dnajc13: ISO from ClinVar PMID:25741868
- Blm: ISO from ClinVar PMID:25741868
- Eya2: ISO from ClinVar PMID:25741868
- Uchl1: ISO from ClinVar PMID:25741868
- Ebag9: disease progression, ISO PMID:15164121
- Wrap53: disease progression, ISO PMID:26426684 | susceptibility, ISO PMID:23192612
- Pum1 (pumilio RNA-binding family member 1): ISO from ClinVar PMID:25741868
- Brip1: ISO from ClinVar PMID:12872252
- Recql (RecQ protein-like): ISO from ClinVar PMID:16199547
- Brca2 (breast cancer 2, early onset): ISO from ClinVar PMID:10227398; ISO from ClinVar PMID:11179017; ISO PMID:14757868; 1 more | disease progression, ISO PMID:18165636
- Pik3cd: ISO from ClinVar PMID:25741868
- Anxa7: ISO PMID:17708571
- F2: ISO PMID:21833453
- Fance: ISO from ClinVar PMID:25741868
- Wdr11: ISO from ClinVar PMID:25741868
- Sdhaf2: ISO from ClinVar PMID:25741868
- Lasp1: ISO from ClinVar PMID:25741868
- Ptch1: ISO from ClinVar PMID:25741868
- Pik3ca: ISO from OMIM; ISO from ClinVar PMID:15016963
- Vegfc: disease progression, ISO PMID:19911196
- Sod2: ISO PMID:16179351
- Vrk1: ISO from ClinVar PMID:25741868
- Rad54l: ISO from ClinVar PMID:25741868
- Xpc: ISO from ClinVar PMID:25741868
- Spint1: disease progression, ISO PMID:11948120
- P3h1: ISO from ClinVar PMID:25741868
- Rab3gap2: ISO from ClinVar PMID:25741868
- Lyrm7: ISO from ClinVar PMID:16199547
- Acaca (acetyl-Coenzyme A carboxylase alpha): ISO from ClinVar PMID:25741868
- Erbb2 (erb-b2 receptor tyrosine kinase 2): ISO from ClinVar; ISO from OMIM
- Clcn2: ISO from ClinVar PMID:25741868
- Dld: ISO from ClinVar PMID:25741868
- Flt4: ISO from ClinVar PMID:25741868
- Ercc2: ISO from ClinVar PMID:11242112
- Scn1a: ISO from ClinVar PMID:25741868
- Tmem127: ISO from ClinVar PMID:25741868
- Ercc4 (excision repair cross-complementing rodent repair deficiency, complementation group 4): ISO from ClinVar PMID:25741868
- Jup: ISO PMID:7604000
- Mlh3: ISO from ClinVar PMID:25741868
- Flcn: ISO from ClinVar PMID:25741868
- Pomt1: ISO from ClinVar PMID:18414213
- Cyld: ISO from ClinVar PMID:25741868
- Kank1: ISO from ClinVar PMID:25741868
- Nme1: ISO PMID:8519661 | disease progression, ISO PMID:8636741
- Serac1: ISO from ClinVar PMID:25741868
- Nek3: ISO from ClinVar PMID:25741868
- Ddb2: ISO from ClinVar PMID:25741868
- Fas: disease progression, ISO PMID:17565840
- Pten: ISO from ClinVar PMID:25741868 | ameliorates, ISO PMID:18347155
- Igsf1: ISO from ClinVar PMID:25741868
- Ilk: severity, ISO PMID:14517840
- Prkca: ISO PMID:10589745
- Fermt3: ISO PMID:22818854
- Irf2bp2: ISO from ClinVar PMID:25741868
- Stat3: treatment, ISO PMID:25319391
- Clcnkb (chloride channel, voltage-sensitive Kb): ISO from ClinVar PMID:25741868
- Tnxb: ISO from ClinVar PMID:25741868
- Kif1b: ISO from ClinVar PMID:25741868
- Chi3l1: severity, ISO PMID:12883737
- Tff1 (trefoil factor 1): ISO PMID:17624412
- Cntnap2: ISO from ClinVar PMID:18414213
- Hfe: susceptibility, ISO PMID:16216474
- Alk: ISO from ClinVar PMID:18923524
- Tsc2: ISO from ClinVar PMID:10732801; ISO from ClinVar PMID:25741868
- Whrn: ISO from ClinVar PMID:24033266
- Crkl: ISO PMID:16391854
- Sfn: ISO PMID:16773180 | disease progression, ISO PMID:15102672
- Col4a5: ISO from ClinVar PMID:10094548
- Nqo2: ISO from ClinVar PMID:25741868
- Trappc9: ISO from ClinVar PMID:25741868
- Eno2: ISO from ClinVar PMID:25741868
- Opcml (opioid binding protein/cell adhesion molecule-like): ISO from ClinVar; ISO from OMIM
- Hmga2: ISO PMID:18452175
- Tsc1: ISO from ClinVar PMID:25741868
- Mre11a: ISO from ClinVar PMID:25741868
- Fgf7: ISO PMID:11000522
- Spdef (SAM pointed domain containing ets transcription factor): disease progression, ISO PMID:18567002
- Fgf2: disease progression, ISO PMID:14613644
- Rnasel (ribonuclease L (2', 5'-oligoisoadenylate synthetase-dependent)): ISO from ClinVar PMID:25741868
- Timp1: disease progression, ISO PMID:17695443
- Angpt1: ISO PMID:12138242
- Fras1 (Fraser extracellular matrix complex subunit 1): ISO from ClinVar PMID:25741868
- Phgdh: ISO from ClinVar PMID:25741868
- Samd11: ISO from ClinVar PMID:25741868
- Rad51c: ISO from ClinVar PMID:12966089
- Abcb1a: disease progression, ISO PMID:19603017
- Xrcc3: ISO from ClinVar PMID:25741868
- Gen1: ISO from ClinVar PMID:17576681
- Cldn4 (claudin 4): ISO PMID:19555390
- Acot9: ISO from ClinVar PMID:25741868
- Fh1: ISO from ClinVar PMID:25741868
- Egf: ISO PMID:22914212
- Camk2n1: disease progression, ISO PMID:26175272
- Klk10: disease progression, ISO PMID:18766180
- Slco1b2: ISO PMID:29577869
- Ovca2: ISO PMID:8616839
- Nup205: ISO from ClinVar PMID:25741868
- Oip5os1 (Opa interacting protein 5, opposite strand 1): disease progression, ISO PMID:33760168
- Shmt1: ISO PMID:17031801
- Tg: ISO from ClinVar PMID:25741868
- Wt1: ISO from ClinVar PMID:25741868
- Mmp8: disease progression, ISO PMID:14602136
- Nos3: disease progression, ISO PMID:12144818
- 4930550C14Rik: ISO from ClinVar PMID:10330348
- Hif1a: disease progression, ISO PMID:19014607
- Ogg1: susceptibility, ISO PMID:24698998
- Cdkn2a (cyclin dependent kinase inhibitor 2A): ISO from ClinVar PMID:16818274
- Muc16: ISO from ClinVar | treatment, ISO PMID:18641636
- Ar: ISO from ClinVar PMID:25741868
- Pot1a (protection of telomeres 1A): ISO PMID:27459707
- Taf1: ISO from ClinVar PMID:25741868
- Kit: ISO from ClinVar PMID:25741868
- Nme2: ISO PMID:8519661
- Trim24: ISO from ClinVar PMID:25741868
- Ntrk1: ISO from ClinVar PMID:25741868
- Stk11: ISO from ClinVar PMID:10353780
- Rars2 (arginyl-tRNA synthetase 2, mitochondrial): ISO from ClinVar PMID:25741868
- Pcsk7: ISO from ClinVar PMID:25741868
- Tor1aip1: ISO from ClinVar PMID:25741868
- Cdc73 (cell division cycle 73, Paf1/RNA polymerase II complex component): severity, ISO PMID:29221126
- Csde1: ISO from ClinVar PMID:28492532
- Dbt (dihydrolipoamide branched chain transacylase E2): ISO from ClinVar PMID:25741868
- Slc39a7: ISO from ClinVar PMID:25741868
- Dnajb11: ISO from ClinVar PMID:25741868
- Hmmr (hyaluronan mediated motility receptor (RHAMM)): ISO from ClinVar PMID:25741868
- Tsg101: disease progression, ISO PMID:17606716
- Ptgs1: ISO PMID:12615701; ISO from ClinVar PMID:25741868
- Snx10: ISO from ClinVar PMID:25741868
- Jak1: treatment, ISO PMID:25319391
- Bub1b: ISO from ClinVar PMID:25741868
- Eef1a2: ISO PMID:12053177
- Prss8: ISO PMID:11584061
- Nod2: ISO PMID:20223031
- Ext1: ISO from ClinVar PMID:25741868
- Mttp: ISO from ClinVar PMID:25741868
- Sdhc: ISO from ClinVar PMID:23175444
- Sbds (SBDS ribosome maturation factor): ISO from ClinVar PMID:12496757
- Efemp2: exacerbates, ISO PMID:25885889
- Cdh1: ISO from OMIM; ISO from ClinVar PMID:10357799
- Phox2b: ISO from ClinVar PMID:25741868
- Akt1 (Akt serine/threonine kinase 1): ISO from OMIM; ISO from ClinVar PMID:17576681 | susceptibility, ISO PMID:17611497
- Cd163: ameliorates, IMP PMID:31951251

Genes annotated directly: ISO from ClinVar (650):
Trim35, Erbb4, Sapcd2, Sgo2a, Stk31, Ankub1, Usp40, Npl, Snrnp200, Arsb, Clasp1, Mob1a, Pdia5, Tle1, Cfap36, Fpgs, Gas5, Sema3f, Eif5b, Cacna1s, Kyat3, Iqsec1, Dtx3l, Tdrd5, Fgd5,
Wdr48, Plekhb2, Dele1, Pigx, Chd1l, Septin6, Nicol1, Pbrm1, Bdp1, Snx8, Sema4a, Dmap1, Heatr1, Ccdc50, Echdc2, Otud4, Ccdc14, Slc30a9, Clic5, Phf10, Camsap1, Ccne2, Dcaf6, Dock5, Ubxn11,
Adat2, Rtn4, Cnn3, Uso1, Msn, Sort1, Vps8, Elapor1, Tnpo1, Col16a1, Pam, Tgoln1, Kansl1l, Uqcrb, Pqbp1, Birc6, Ddost, Eri1, Ski, Gsdmd, Pole, Asap1, Rev1, Amtn, Osbpl9,
Chrd, Ankrd7, Nxnl2, Gsdmc2, Tra2a, Ddx20, Slc9a1, Cenph, Spef2, Nsmce2, Gon4l, Col6a3, Lcn12, Plscr4, Capn11, Map2, Prrc2a, Ago1, Sfxn1, Cnpy1, Tfap2a, Hax1, Atxn7l1, Gm35938, Fam184a,
Obscn, Sharpin, Abca1, Tbc1d31, Rps23, Cnot10, Hspg2, Tesk2, Garin1b, Ebna1bp2, Ints7, Mst1r, Xkr9, Ift74, Amotl2, Agk, Clk2, Lrrcc1, Zfp212, Tkt, Myo3b, Cltb, Cul9, Itgb6, Eif4e3,
Dennd4b, Col1a2, Csmd1, Samd3, Asb6, Tsacc, Zfhx4, Iqcb1, Mtm1, Mcm3, Eno1, Gstm5, Meis1, Mylk4, Dgkq, Myo10, Pear1, Kcnab2, Agl, Plekha3, Rorc, Krcc1, Prkd3, Ints1, Polr2j,
Foxp4, Morn2, Baz2b, Ubqln4, Cntrl, Gask1b, Cd96, Il1rap, Itprid2, Mov10, Prpf3, Kdm6a, Tex264, Rasgrf2, Ddx60, Kif9, Spidr, Ica1, Epas1, Vcp, Cd2ap, Ttn, Reps1, Ubr4, Xpo7,
Spam1, Fbxo2, Copg2, Fnip1, Gpn1, Brox, Cdk7, Setd7, Arhgef19, Foxp3, Msh3, Btnl9, Hnrnpll, Tbc1d2, Prdx1, Abcb5, Pax8, Greb1, Ctsb, Sh3pxd2b, Rnf4, Miip, Rasgef1c, Batf3, Adap1,
Mkrn2, Cpq, Lsm11, B4galt7, Slc18b1, H2-Q1, Fyttd1, Zcchc4, Slc33a2, Hopx, Zmym4, Glyctk, Mab21l4, Eif2ak3, Ttyh3, Rpl12, Pcnx2, Zbtb11, Golgb1, Kpna6, Ankmy1, Extl2, Lect2, Plec, Laptm4a,
Cfap47, Eif4a2, Cntnap3, Cdc25c, Unc5cl, Ythdc2, Aspm, Ass1, Lcn3, Rb1cc1, Cpne3, Trim11, Septin2, Skil, Dhx16, Cdk9, Eloc, Phtf1, Zkscan17, Rsad2, Cimip2a, Hcn3, Mphosph10, Allc, Adcyap1r1,
Alcam, Stmn1, L3mbtl3, Usp24, Slc30a6, Sox13, Ikbke, Mccc1, Lrig1, Retreg2, Cenpf, Crebrf, Dubr, Myom3, Yeats2, Ipp, Magi3, Txlnb, Ptprn, Cops4, Trim23, Matn1, Xkr5, Grid2ip, Slc18a1,
Dlgap3, Surf1, Fig4, Taf1a, Ptdss1, Vill, Pkd1l1, Dpy19l4, Bclaf1, Polb, Amy2a5, Plch2, Hs1bp3, Rubcn, Oplah, Eaf2, Pdia4, Abi3bp, Cpsf1, Helq, Rpp25l, Fam120c, Rnf207, Polr1b, Mepe,
Tceal3, Nckipsd, Capg, Gk5, Rnf39, Pax5, Dok2, F12, Stab1, Tmem8b, Pcsk1n, Mpig6b, Fbxo11, Pcm1, Thsd7a, Igsf9, Zdhhc9, Creb5, Macf1, Otud7b, Hsdl2, Rsl1, Gprc6a, Cdh17, Slc4a2,
Ascc3, Ubr5, Ywhaz, Nbeal1, Ctnnd2, Trio, Serinc1, Tmem69, Fbxl4, Slc41a3, Arhgef16, Cad, Vil1, Gtpbp8, 2610528J11Rik, Synpo, Zbbx, Snx31, Dhx36, Limk1, Nkx2-5, Epb41l5, Nmd3, Dnah11, Rnf170,
Mms22l, Insig1, Il20rb, Qrfpr, Nprl2, Cc2d1b, Man1b1, Slc44a1, Iqgap3, Dock8, Tmem248, Alkal2, Ptpn12, Slc1a1, Aamp, Lama2, Txnip, Hnrnpu, Hexb, Plxnb1, Sf3b6, Ddx31, Rhou, Svep1, Nit1,
Stard4, Itih1, Stambp, Hus1, Ythdf3, Cnst, Rmnd5a, Zcchc17, Avl9, Fgfr4, Nup153, Xdh, Per3, Pds5a, Tnn, Rad54l2, Bltp1, Mettl8, Npr1, Mat2a, Pi4k2b, Fbxo28, Crtc2, Htt, Ltbp1,
Ccdc66, Plxnd1, Nrbp2, Cripto, Ppp1r16a, Stxbp3, Pfkfb2, Eprs1, Csmd3, Nfyc, Gucy2f, Col19a1, Abcc5, Adcy5, Tmem131, Hebp2, Capn7, Slc25a40, Fam76a, Ptprf, Ahcyl1, Skic3, Rapgef1, Dnah6, Olfml2b,
Cchcr1, Khdrbs2, Nom1, Rhoc, Rap2c, Tnrc18, Zfp113, Cnksr1, Ulk4, Scml4, Exoc4, Srpk2, Dnah14, Hc, Trim54, Mettl25b, Lcn8, Lrp1b, Utp25, Armc2, Snapc4, Iqcg, Mocs1, Fam229a, Rapgef5,
Ccdc18, Arid1b, Sp100, Dapk1, Kcnj9, Kif13a, Zmat2, Pdgfrb, Ggh, Itsn2, Nostrin, Senp7, Rybp, Tia1, Map7, Rpl22, Ccnb1, Kif26b, Cdc42bpa, Lama4, Emc2, Pik3c2b, Lars1, Aggf1, Dock2,
Lclat1, Ldah, Snx13, Fbxl6, Cul7, Fn1, Ifnlr1, Btnl1, Cdv3, Aida, Wnk3, Psmd1, Rapgef6, Scrn3, Eps15, Prkdc, Ifi204, Cer1, Col15a1, Igf2r, Abca13, Rnf220, Arhgef28, Grip2, Dner,
Col12a1, Zzz3, Boc, Pik3cb, Dmd, Tiprl, Dthd1, Mettl6, Mroh5, Zc3h12d, Wars2, Tyw3, Tln1, Mfap2, Huwe1, Hnrnpk, Eola1, Mcoln3, Atp6v1c1, Dhx15, Abcd3, Pkhd1l1, Epb41l2, Ptpru, Sp140,
Polr2k, Slc25a32, Arnt, Dock7, Snx27, Jrk, Snx17, Gpr157, Parp9, Hook3, Fam3c, Hsd17b4, Eif3b, Fam221a, Cdk13, Vps13a, Dipk2a, Nol6, Usp45, Hmga1, Kif1a, Ppa2, Cep43, Tpr, Ugdh,
Zmynd12, Zfp703, F5, Piwil2, Sacm1l, Slbp, Lyn, Dapp1, Fbxo10, Nenf, Lax1, Wdr27, Appl1, Tbccd1, Mtr, Tbc1d9, Slc12a2, Xrcc5, Zfp57, Hmcn1, Nipbl, Acvr2b, Sack1h, Cwc27, Spata6l,
Ppargc1b, Sfxn5, H2-Eb1, Tbc1d32, Dnaaf11, Rars1, Itga9, Vipr2, Flot1, Smarcd3, Lyrm2, Mrto4, Smc2, Kcnmb3, Syne1, Bbs5, Slc15a2, Timmdc1, Pnpt1, Septin8, Ndufa1, Podxl, Npm1, Zfand5, Atpsckmt,
Ryr2, Atrx, Tmem44, Grk4, Gna14, Fastkd1, Sh3bp2, Agap3, Vps13d, Myt1l, Ranbp17, Nxt2, Ccdc146, Tmprss7, Tapbp, Cebpz, Odaph, Srrt, Crocc, Hsp90ab1, Lrpprc, Tbc1d14, Evc, Cep57l1, Col27a1,
Foxk1, Larp1, Adgrb1, Taf1b, Ica1l, Eef1a1, Epb41l4a, Sh3tc1, Nfkbiz, Fryl, Araf, Tenm3, Lingo4, H2-M2, Fcna, Arl6, Ttbk1, Dffa, Crim1, Nmi, Mmd2, Fmnl2, Pdzk1, Hectd3, Por

Shown not to apply (2):
- Brca2 : no association, ISO PMID:18431743
- Comt : no association, ISO PMID:11142424
